Organism: Rattus norvegicus
Source: Rat Genome Database, Mammalian Phenotype annotations

Genes whose perturbation gives this phenotype (2):
- Lta (lymphotoxin alpha): PMID:9798700
- Tnfsf4 (TNF superfamily member 4): PMID:12626546

Further genes annotated to more specific terms (1):
Ighm

Phenotype: abnormal response to transplant
anomaly in the body's reaction to the grafting of organs, tissues, or cells taken from the same individual for another area of the body or from another individual
Identifier: MP:0005671
Synonyms: abnormal response to cell transplant; abnormal response to organ graft; abnormal response to tissue graft
Parent terms: is a abnormal immune system physiology
Child terms with annotated genes: increased length of allograft survival (1)
